Gene list: cellular respiration
Species: Homo sapiens
Database: Harmonizome dataset GO Biological Process Annotations 2023
Description: The enzymatic release of energy from inorganic and organic compounds (especially carbohydrates and fats) which either requires oxygen (aerobic respiration) or does not (anaerobic respiration). (Gene Ontology, GO_0045333)
Link: http://amigo.geneontology.org/amigo/term/GO_0045333
Set type: biological process
Association: gene-biological process associations from curated gene annotations
Measurement: association by literature curation

Genes (86):
- ATP5F1D (ATP synthase F1 subunit delta)
- BLOC1S1 (biogenesis of lysosomal organelles complex 1 subunit 1)
- CHCHD5 (coiled-coil-helix-coiled-coil-helix domain containing 5)
- COX15 (cytochrome c oxidase assembly factor COX15)
- COX4I1 (cytochrome c oxidase subunit 4I1)
- COX4I2 (cytochrome c oxidase subunit 4I2)
- COX5A (cytochrome c oxidase subunit 5A)
- COX5B (cytochrome c oxidase subunit 5B)
- COX6A1 (cytochrome c oxidase subunit 6A1)
- COX6B1 (cytochrome c oxidase subunit 6B1)
- COX6C (cytochrome c oxidase subunit 6C)
- COX7A2 (cytochrome c oxidase subunit 7A2)
- COX7B (cytochrome c oxidase subunit 7B)
- COX7C (cytochrome c oxidase subunit 7C)
- COX8A (cytochrome c oxidase subunit 8A)
- COXFA4 (cytochrome c oxidase associated subunit FA4)
- CYC1 (cytochrome c1)
- CYCS (cytochrome c, somatic)
- ETFA (electron transfer flavoprotein subunit alpha)
- ETFB (electron transfer flavoprotein subunit beta)
- ETFDH (electron transfer flavoprotein dehydrogenase)
- ETFRF1 (electron transfer flavoprotein regulatory factor 1)
- LYRM7 (LYR motif containing 7)
- MDH2 (malate dehydrogenase 2)
- ME3 (malic enzyme 3)
- MTCO2P12 (MT-CO2 pseudogene 12)
- MTFR1 (mitochondrial fission regulator 1)
- MTFR1L (mitochondrial fission regulator 1 like)
- MTFR2 (mitochondrial fission regulator 2)
- MTLN (mitoregulin)
- NDUFA1 (NADH:ubiquinone oxidoreductase subunit A1)
- NDUFA10 (NADH:ubiquinone oxidoreductase subunit A10)
- NDUFA11 (NADH:ubiquinone oxidoreductase subunit A11)
- NDUFA12 (NADH:ubiquinone oxidoreductase subunit A12)
- NDUFA13 (NADH:ubiquinone oxidoreductase subunit A13)
- NDUFA2 (NADH:ubiquinone oxidoreductase subunit A2)
- NDUFA3 (NADH:ubiquinone oxidoreductase subunit A3)
- NDUFA5 (NADH:ubiquinone oxidoreductase subunit A5)
- NDUFA6 (NADH:ubiquinone oxidoreductase subunit A6)
- NDUFA7 (NADH:ubiquinone oxidoreductase subunit A7)
- NDUFA8 (NADH:ubiquinone oxidoreductase subunit A8)
- NDUFA9 (NADH:ubiquinone oxidoreductase subunit A9)
- NDUFAB1 (NADH:ubiquinone oxidoreductase subunit AB1)
- NDUFB1 (NADH:ubiquinone oxidoreductase subunit B1)
- NDUFB10 (NADH:ubiquinone oxidoreductase subunit B10)
- NDUFB11 (NADH:ubiquinone oxidoreductase subunit B11)
- NDUFB2 (NADH:ubiquinone oxidoreductase subunit B2)
- NDUFB3 (NADH:ubiquinone oxidoreductase subunit B3)
- NDUFB4 (NADH:ubiquinone oxidoreductase subunit B4)
- NDUFB5 (NADH:ubiquinone oxidoreductase subunit B5)
- NDUFB6 (NADH:ubiquinone oxidoreductase subunit B6)
- NDUFB7 (NADH:ubiquinone oxidoreductase subunit B7)
- NDUFB8 (NADH:ubiquinone oxidoreductase subunit B8)
- NDUFB9 (NADH:ubiquinone oxidoreductase subunit B9)
- NDUFC1 (NADH:ubiquinone oxidoreductase subunit C1)
- NDUFC2 (NADH:ubiquinone oxidoreductase subunit C2)
- NDUFS1 (NADH:ubiquinone oxidoreductase core subunit S1)
- NDUFS2 (NADH:ubiquinone oxidoreductase core subunit S2)
- NDUFS3 (NADH:ubiquinone oxidoreductase core subunit S3)
- NDUFS4 (NADH:ubiquinone oxidoreductase subunit S4)
- NDUFS5 (NADH:ubiquinone oxidoreductase subunit S5)
- NDUFS6 (NADH:ubiquinone oxidoreductase subunit S6)
- NDUFS7 (NADH:ubiquinone oxidoreductase core subunit S7)
- NDUFS8 (NADH:ubiquinone oxidoreductase core subunit S8)
- NDUFV1 (NADH:ubiquinone oxidoreductase core subunit V1)
- NDUFV2 (NADH:ubiquinone oxidoreductase core subunit V2)
- NDUFV3 (NADH:ubiquinone oxidoreductase subunit V3)
- NR4A3 (nuclear receptor subfamily 4 group A member 3)
- OXA1L (OXA1L mitochondrial inner membrane insertase)
- PPARGC1A (PPARG coactivator 1 alpha)
- SDHA (succinate dehydrogenase complex flavoprotein subunit A)
- SDHAF4 (succinate dehydrogenase complex assembly factor 4)
- SDHB (succinate dehydrogenase complex iron sulfur subunit B)
- SDHC (succinate dehydrogenase complex subunit C)
- SIRT3 (sirtuin 3)
- SLC25A13 (solute carrier family 25 member 13)
- SLC25A14 (solute carrier family 25 member 14)
- SURF1 (SURF1 cytochrome c oxidase assembly factor)
- UQCR10 (ubiquinol-cytochrome c reductase, complex III subunit X)
- UQCR11 (ubiquinol-cytochrome c reductase, complex III subunit XI)
- UQCRB (ubiquinol-cytochrome c reductase binding protein)
- UQCRC1 (ubiquinol-cytochrome c reductase core protein 1)
- UQCRC2 (ubiquinol-cytochrome c reductase core protein 2)
- UQCRFS1 (ubiquinol-cytochrome c reductase, Rieske iron-sulfur polypeptide 1)
- UQCRH (ubiquinol-cytochrome c reductase hinge protein)
- UQCRQ (ubiquinol-cytochrome c reductase complex III subunit VII)
